TRAPPII protein complex
Arabidopsis thaliana, Gene Ontology annotations

A complex that mediates intra-Golgi traffic, Golgi exit, endosome-to-Golgi traffic, and the trafficking of autophagy proteins from Golgi to the phagophore assembly site. Binds to a component of the COPI coat. In yeast it includes the following subunits: Bet3 (as homodimer), Bet5, Tca17, Trs20, Trs23, Trs31, Trs33, Trs65, Trs120, Trs130. The whole complex is thought to dimerize with itself.

Identifier: GO:1990071
Parent terms: is a TRAPP complex; part of endosome; part of Golgi apparatus
Aspect: cellular component
Evidence codes: IBA biological aspect of ancestor; IEA electronic annotation; IPI physical interaction

Genes annotated directly (3):
- AT3G17900 (heat-inducible transcription repressor): part of, IPI with AT3G05000 PMID:32371545
- AT3G05000 (Transport protein particle (TRAPP) component): part of, IPI with AT1G51160, AT1G80500, AT2G20930, AT2G47960 PMID:32371545
- CLUB (CLUB): part of, IEA; IBA

Genes annotated directly: part of, IBA (5):
- AT1G51160 (SNARE-like superfamily protein)
- AT1G80500 (SNARE-like superfamily protein)
- AT2G20930 (SNARE-like superfamily protein)
- AT5G58030 (Transport protein particle (TRAPP) component)
- TRS120 (TRS120)
